Organism: Mus musculus
Source: Mouse Genome Informatics, Mammalian Phenotype annotations of single-gene genotypes
Further genes annotated only to more specific terms: 313

Genes whose perturbation gives this phenotype (108):
- Smpd3 (sphingomyelin phosphodiesterase 3, neutral): Smpd3<fro>/Smpd3<fro> PMID:6801109
- Slc35a3 (solute carrier family 35 (UDP-N-acetylglucosamine (UDP-GlcNAc) transporter), member 3): Slc35a3<em1Tfric>/Slc35a3<em1Tfric> PMID:37053259
- Dbf (doublefoot): Dbf/Dbf<+> PMID:9062079
- Hspg2 (perlecan (heparan sulfate proteoglycan 2)): Hspg2<tm1Ref>/Hspg2<tm1Ref> PMID:10579729; Hspg2<tm1Rdgr>/Hspg2<tm1Rdgr> PMID:17213231
- Fbn1 (fibrillin 1): Fbn1<tm3.2Lysa>/Fbn1<tm3.2Lysa> PMID:22242013
- Adamtsl2 (ADAMTS-like 2): Adamtsl2<stb>/Adamtsl2<stb> PMID:5713631
- Rpl38 (ribosomal protein L38): Rpl38<Ts>/Rpl38<+>
- Slc39a13 (solute carrier family 39 (metal ion transporter), member 13): Slc39a13<tm1Thir>/Slc39a13<tm1Thir> PMID:18985159
- Slc4a4 (solute carrier family 4 (anion exchanger), member 4): Slc4a4<tm1.1Slin>/Slc4a4<tm1.1Slin> PMID:21228764
- Ror2 (receptor tyrosine kinase-like orphan receptor 2): Ror2<tm1Ymi>/Ror2<tm1Ymi> PMID:14745966
- Slc26a2 (solute carrier family 26 (sulfate transporter), member 2): Slc26a2<tm1Aros>/Slc26a2<tm1Aros> PMID:15703192
- Phex (phosphate regulating endopeptidase homolog, X-linked): Phex<Hyp-2J>/Y PMID:15029877; Phex<Hyp-Duk>/Y PMID:15029877; Phex<Hyp>/Y PMID:18172553; 4 more
- Fig4 (FIG4 phosphoinositide 5-phosphatase): Fig4<plt1>/Fig4<plt1> PMID:23623387
- Bbx (bobby sox HMG box containing): Bbx<tm1a(EUCOMM)Wtsi>/Bbx<tm1a(EUCOMM)Wtsi> PMID:24652767
- Rps6ka3 (ribosomal protein S6 kinase A3): Rps6ka3<tm1.1Kry>/Rps6ka3<tm1.1Kry> PMID:15109498; Rps6ka3<tm1.1Kry>/Rps6ka3<+> PMID:15109498; Rps6ka3<tm1.1Kry>/Y PMID:15109498
- Nsun2 (NOL1/NOP2/Sun domain family member 2): Nsun2<tm1a(EUCOMM)Wtsi>/Nsun2<tm1a(EUCOMM)Wtsi> PMID:24652767
- Pth (parathyroid hormone): Pth<tm1Dgo>/Pth<tm1Dgo> PMID:11994406
- Gusb (glucuronidase, beta): Gusb<tm1Sly>/Gusb<tm1Sly> PMID:12403825; Gusb<tm2Sly>/Gusb<tm2Sly> PMID:12403825; Gusb<tm3Sly>/Gusb<tm3Sly> PMID:12403825
- B3glct (beta-3-glucosyltransferase): B3glct<tm1.2Nari>/B3glct<tm1.2Nari> PMID:31600785
- Slc6a3 (solute carrier family 6 (neurotransmitter transporter, dopamine), member 3): Slc6a3<tm1Mca>/Slc6a3<tm1Mca> PMID:9247269
- Mitf (melanogenesis associated transcription factor): Mitf<Mi-Or>/Mitf<Mi-Or> PMID:7495310
- Ddr2 (discoidin domain receptor family, member 2): Ddr2<tm1Kln>/Ddr2<tm1Kln> PMID:11375938
- Drg2 (developmentally regulated GTP binding protein 2): Drg2<tm1Jgwp>/Drg2<tm1Jgwp> PMID:31861806
- Slc10a7 (solute carrier family 10 (sodium/bile acid cotransporter family), member 7): Slc10a7<tm1a(EUCOMM)Hmgu>/Slc10a7<tm1a(EUCOMM)Hmgu> PMID:30082715
- Col2a1 (collagen, type II, alpha 1): Col2a1<tm1Prc>/Col2a1<tm1Prc> PMID:7590256; Col2a1<Dmm>/Col2a1<Dmm> PMID:7276808; Col2a1<tm1(SOX9)Crm>/Col2a1<+> PMID:15132997; 4 more
- Hsd17b7 (hydroxysteroid (17-beta) dehydrogenase 7): Hsd17b7<rud>/Hsd17b7<rud> PMID:21515572
- Gy (gyro deletion region): Gy/Y PMID:15029877; Gy/Y PMID:3460077
- Nipbl (NIPBL cohesin loading factor): Nipbl<Gt(RRS564)Byg>/Nipbl<+> PMID:19763162
- Src (src proto-oncogene, non-receptor tyrosine kinase): Src<tm1Sor>/Src<tm1Sor> PMID:1997203
- Slc39a14 (solute carrier family 39 (zinc transporter), member 14): Slc39a14<tm1Thir>/Slc39a14<tm1Thir> PMID:21445361
- Sumf1 (sulfatase modifying factor 1): Sumf1<Gt(RST760)Byg>/Sumf1<Gt(RST760)Byg> PMID:17360554
- Prickle1 (prickle planar cell polarity protein 1): Prickle1<tm1Asw>/Prickle1<tm1Asw> PMID:25190059; Prickle1<tm1.2Asw>/Prickle1<tm1.2Asw> PMID:25190059; Prickle1<tm1Asw>/Prickle1<tm1.2Asw> PMID:25190059
- Aff3 (AF4/FMR2 family, member 3): Aff3<em1Andg>/Aff3<em1Andg> PMID:33961779
- Kdm6b (KDM1 lysine (K)-specific demethylase 6B): Kdm6b<tm1.1Cdcn>/Kdm6b<tm1.1Cdcn> PMID:25587042
- Esr1 (estrogen receptor 1 (alpha)): Esr1<tm1Ksk>/Esr1<tm1Ksk> PMID:10558910
- Mir140 (microRNA 140): Mir140<tm1.1Asah>/Mir140<tm1.1Asah> PMID:20466812; Mir140<tm1.1Tkob>/Mir140<tm1.1Tkob> PMID:21576357
- Crtap (cartilage associated protein): Crtap<tm1Brle>/Crtap<tm1Brle> PMID:17055431
- Itgb1bp1 (integrin beta 1 binding protein 1): Itgb1bp1<tm1Ref>/Itgb1bp1<tm1Ref> PMID:17567669
- Mmp2 (matrix metallopeptidase 2): Mmp2<tm1Ito>/Mmp2<tm1Ito> PMID:17400654
- Chst11 (carbohydrate sulfotransferase 11): Chst11<Gt(PT-1)1Wran>/Chst11<Gt(PT-1)1Wran> PMID:16079159
- Cdkn1c (cyclin dependent kinase inhibitor 1C): Cdkn1c<tm1Sje>/Cdkn1c<tm1Sje> PMID:9144284; Cdkn1c<tm1Kat>/Cdkn1c<+> PMID:19276117
- Cilk1 (ciliogenesis associated kinase 1): Cilk1<tm1a(KOMP)Mbp>/Cilk1<tm1a(KOMP)Mbp> PMID:24853502; Cilk1<tm1.1Zfu>/Cilk1<tm1.1Zfu> PMID:29098359
- Trps1 (transcriptional repressor GATA binding 1): Trps1<tm1Ymur>/Trps1<tm1Ymur> PMID:17997399
- Egr2 (early growth response 2): Egr2<tm1Pch>/Egr2<tm1Pch> PMID:8565822
- Thra (thyroid hormone receptor alpha): Thra<tm1Syc>/Thra<+> PMID:24914936
- Adamts17 (ADAM metallopeptidase with thrombospondin type 1 motif 17): Adamts17<tm1.2Taks>/Adamts17<tm1.2Taks> PMID:31201465
- Acan (aggrecan): Acan<cmd>/Acan<cmd> PMID:632744
- Fos (Fos proto-oncogene, AP-1 transcription factor subunit): Fos<tm1Pa>/Fos<tm1Pa> PMID:1423615
- Gdf5 (growth differentiation factor 5): Gdf5<bp-3J>/Gdf5<bp-3J> PMID:8145850; Gdf5<brp>/Gdf5<brp> PMID:908358; Gdf5<bp>/Gdf5<bp>; 3 more
- Tnfsf11 (tumor necrosis factor (ligand) superfamily, member 11): Tnfsf11<tm1Ywc>/Tnfsf11<tm1Ywc> PMID:10984520; Tnfsf11<tm1Pngr>/Tnfsf11<tm1Pngr> PMID:9950424; Tnfsf11<tm1.2Htaka>/Tnfsf11<tm1.2Htaka> PMID:21909105
- Nppc (natriuretic peptide type C): Nppc<lbab>/Nppc<lbab>
- Cbs (cystathionine beta-synthase): Cbs<tm1Unc>/Cbs<tm1Unc> PMID:15622513
- Col1a1 (collagen, type I, alpha 1): Col1a1<m1Btlr>/Col1a1<m1Btlr> PMID:28916811; Col1a1<M1Jrt>/Col1a1<+> PMID:26277094
- Npr2 (natriuretic peptide receptor 2): Npr2<cn>/Npr2<cn> PMID:5713631
- Lep (leptin): Lep<ob>/Lep<ob> PMID:16039170
- Wnt9a (WNT family member 9A): Wnt9a<tm1.1Chha>/Wnt9a<tm1.1Chha> PMID:16818445; Wnt9a<tm2Chha>/Wnt9a<tm2Chha> PMID:16818445
- Poc1a (POC1 centriolar protein A): Poc1a<cha>/Poc1a<cha> PMID:15177549
- Col27a1 (collagen, type XXVII, alpha 1): Col27a1<tm1.2Rpbh>/Col27a1<tm1.2Rpbh> PMID:22206015
- Pth1r (parathyroid hormone 1 receptor): Pth1r<tm1Hmk>/Pth1r<tm1Hmk> PMID:8662561
- Irf6 (interferon regulatory factor 6): Irf6<Gt(OST398253)Lex>/Irf6<Gt(OST398253)Lex> PMID:17041601
- Zeb1 (zinc finger E-box binding homeobox 1): Zeb1<tm2Yhi>/Zeb1<tm2Yhi> PMID:9389660
- Dpp3 (dipeptidylpeptidase 3): Dpp3<tm1d(EUCOMM)Hmgu>/Dpp3<tm1d(EUCOMM)Hmgu> PMID:31295380
- Csf1r (colony stimulating factor 1 receptor): Csf1r<tm1Ers>/Csf1r<tm1Ers> PMID:11756160
- Bbs5 (Bardet-Biedl syndrome 5): Bbs5<tm1a(EUCOMM)Wtsi>/Bbs5<tm1a(EUCOMM)Wtsi> PMID:33560420; Bbs5<tm1a(EUCOMM)Wtsi>/Bbs5<+> PMID:33560420
- Fgfrl1 (fibroblast growth factor receptor-like 1): Fgfrl1<tm1True>/Fgfrl1<tm1True> PMID:25126760
- Papss2 (3'-phosphoadenosine 5'-phosphosulfate synthase 2): Papss2<bm>/Papss2<bm> PMID:5713631
- Runx2 (runt related transcription factor 2): Runx2<tm1Ldq>/Runx2<tm1Ldq> PMID:15007057
- Adamts10 (ADAM metallopeptidase with thrombospondin type 1 motif 10): Adamts10<em1Cbal>/Adamts10<em1Cbal> PMID:30060141
- Ltbp3 (latent transforming growth factor beta binding protein 3): Ltbp3<tm1Bdvc>/Ltbp3<tm1Bdvc> PMID:11790802
- hcp (hypochondrodysplasia): hcp/hcp
- Ihh (Indian hedgehog): Ihh<tm1Amc>/Ihh<tm1Amc> PMID:10465785
- Col11a1 (collagen, type XI, alpha 1): Col11a1<cho>/Col11a1<cho> PMID:4100752
- Creb3l2 (cAMP responsive element binding protein 3-like 2): Creb3l2<tm1Kaim>/Creb3l2<tm1Kaim> PMID:19767744
- Ifitm5 (interferon induced transmembrane protein 5): Ifitm5<tm1Nha>/Ifitm5<tm1Nha> PMID:20838829
- Csf1 (colony stimulating factor 1 (macrophage)): Csf1<tm1.2Sabw>/Csf1<tm1.2Sabw> PMID:21958845
- sho (shorthead): sho/sho PMID:13893329
- Slc35d1 (solute carrier family 35 (UDP-glucuronic acid/UDP-N-acetylgalactosamine dual transporter), member D1): Slc35d1<tm1Hko>/Slc35d1<tm1Hko> PMID:17952091
- Mmp14 (matrix metallopeptidase 14 (membrane-inserted)): Mmp14<tm1Hbh>/Mmp14<tm1Hbh> PMID:10520996
- Runx3 (runt related transcription factor 3): Runx3<tm1Yg>/Runx3<tm1Yg> PMID:25605327
- ocd (osteochondrodystrophy): ocd/ocd PMID:2013688
- Flnb (filamin, beta): Flnb<tm1Vshn>/Flnb<tm1Vshn> PMID:24551245
- P3h1 (prolyl 3-hydroxylase 1): P3h1<tm1Dgen>/P3h1<tm1Dgen> PMID:20363744
- Ift80 (intraflagellar transport 80): Ift80<Gt(AN0245)Wtsi>/Ift80<Gt(AN0245)Wtsi> PMID:21227999
- tch (tich): tch/tch PMID:2040451
- Hapln1 (hyaluronan and proteoglycan link protein 1): Hapln1<tm1Nid>/Hapln1<tm1Nid> PMID:9988279
- Spry2 (sprouty RTK signaling antagonist 2): Spry2<tm1.1Mrt>/Spry2<tm1.1Mrt> PMID:34423857
- Fgfr3 (fibroblast growth factor receptor 3): Fgfr3<tm1.1Iwa>/Fgfr3<+> PMID:11406607; Fgfr3<tm4.1Cxd>/Fgfr3<+> PMID:10861287; Fgfr3<tm5.1Cxd>/Fgfr3<+> PMID:11181569; 2 more
- Sik3 (SIK family kinase 3): Sik3<tm1Htake>/Sik3<tm1Htake> PMID:22318228
- Mks1 (MKS transition zone complex subunit 1): Mks1<krc>/Mks1<krc> PMID:19776033; Mks1<tm1a(EUCOMM)Wtsi>/Mks1<tm1a(EUCOMM)Wtsi> PMID:23454480
- Arsb (arylsulfatase B): Arsb<tm1Cptr>/Arsb<tm1Cptr> PMID:8710849
- Slc38a10 (solute carrier family 38, member 10): Slc38a10<tm1a(EUCOMM)Wtsi>/Slc38a10<tm1a(EUCOMM)Wtsi> PMID:24652767
- Nabp2 (nucleic acid binding protein 2): Nabp2<tm1.2Kkha>/Nabp2<tm1.2Kkha> PMID:23408915
- Pthlh (parathyroid hormone-like peptide): Pthlh<tm1Hmk>/Pthlh<tm1Hmk> PMID:11994406; Pthlh<tm1Hmk>/Pthlh<tm1Hmk> PMID:9391087; Pthlh<tm1Hmk>/Pthlh<tm1Hmk> PMID:8314082
- Pkdcc (protein kinase domain containing, cytoplasmic): Pkdcc<tm1Hssk>/Pkdcc<tm1Hssk> PMID:19097194; Pkdcc<tm1.2Azun>/Pkdcc<tm1.2Azun> PMID:23792766
- Cplane1 (ciliogenesis and planar polarity effector 1): Cplane1<b2b012Clo>/Cplane1<b2b012Clo> PMID:25877302
- Prkar1a (protein kinase, cAMP dependent regulatory, type I, alpha): Prkar1a<tm1.1Geno>/Prkar1a<+> PMID:27589370
- Ift172 (intraflagellar transport 172): Ift172<avc1>/Ift172<avc1> PMID:21653639
- Evc (EvC ciliary complex subunit 1): Evc<tm1Jago>/Evc<tm1Jago> PMID:17660199
- Sh3pxd2b (SH3 and PX domains 2B): Sh3pxd2b<tm1.1Arte>/Sh3pxd2b<tm1.1Arte> PMID:27711054
- Pkd1 (polycystin 1, transient receptor potential channel interacting): Pkd1<tm1Rsa>/Pkd1<tm1Rsa> PMID:11593033; Pkd1<tm2Jzh>/Pkd1<tm2Jzh> PMID:11689485
- Mmp9 (matrix metallopeptidase 9): Mmp9<tm1Tvu>/Mmp9<tm1Tvu> PMID:9590175
- cby (chubby): cby/cby PMID:3571949
- Acp5 (acid phosphatase 5, tartrate resistant): Acp5<tm1Ahdm>/Acp5<tm1Ahdm> PMID:8898228
- Ghr (growth hormone receptor): Ghr<tm1Jjk>/Ghr<tm1Jjk> PMID:10631109; Ghr<tm1.1Jero>/Ghr<tm1.1Jero> PMID:19884384
- Traf6 (TNF receptor-associated factor 6): Traf6<tm1Mak>/Traf6<tm1Mak> PMID:10215628
- Sfrp2 (secreted frizzled-related protein 2): Sfrp2<tm1.1Brle>/Sfrp2<tm1.1Brle> PMID:18446812
- Gpc6 (glypican 6): Gpc6<tm1Lex>/Gpc6<tm1Lex> PMID:28696225
- H13 (histocompatibility 13): H13<tm1b(KOMP)Wtsi>/H13<tm1b(KOMP)Wtsi>

Phenotype: decreased length of long bones
reduced end-to-end length of the several elongated bones of the extremities
Identifier: MP:0004686
Synonyms: reduced length of long bones; short long bones
Parent terms: is a abnormal long bone morphology
Child terms with annotated genes: brachyphalangia (23); short tibia (277); short fibula (23); short femur (131); short humerus (51); short radius (40); short ulna (47); short metacarpal bones (14); short metatarsal bones (13)
